# inositol oxygenase activity

Organism: Aspergillus nidulans FGSC A4
Source: Gene Ontology annotations
Aspect: molecular function
Evidence codes: IBA biological aspect of ancestor; IEA electronic annotation

Catalysis of the reaction: myo-inositol + O2 = D-glucuronate + H2O + H+.

Genes annotated directly (1):
- ANIA_05985 (inositol oxygenase): enables, IBA; IEA

Identifier: GO:0050113
Synonyms: myo-inositol oxygenase activity
Parent terms: is a monooxygenase activity; is a oxidoreductase activity, acting on single donors with incorporation of molecular oxygen
